Precursor Cell Lymphoblastic Leukemia-Lymphoma
Homo sapiens, Comparative Toxicogenomics Database

Identifier: MESH:D054198

Marker or mechanism genes (52):
- ABCB1 (ATP binding cassette subfamily B member 1): PMID 22674224
- ABL1 (ABL proto-oncogene 1, non-receptor tyrosine kinase): PMID 11984797, 21898527
- ARID5B (AT-rich interaction domain 5B): PMID 19684603, 19684604
- ARNT (aryl hydrocarbon receptor nuclear translocator): PMID 22674224
- BAX (BCL2 associated X, apoptosis regulator): OMIM 613065
- BCR (BCR activator of RhoGEF and GTPase): OMIM 613065
- CDK6 (cyclin dependent kinase 6): PMID 24736461
- CDKN2A (cyclin dependent kinase inhibitor 2A): PMID 20453839
- CEBPE (CCAAT enhancer binding protein epsilon): PMID 19684604
- CRLF2 (cytokine receptor like factor 2): PMID 19838194
- CYP1A2 (cytochrome P450 family 1 subfamily A member 2): PMID 22674224
- CYP1B1 (cytochrome P450 family 1 subfamily B member 1): PMID 22674224
- CYP2C8 (cytochrome P450 family 2 subfamily C member 8): PMID 22674224
- CYP2E1 (cytochrome P450 family 2 subfamily E member 1): PMID 11774269
- DUX4 (double homeobox 4): PMID 27776115
- EHMT1 (euchromatic histone lysine methyltransferase 1): PMID 32889036
- EHMT2 (euchromatic histone lysine methyltransferase 2): PMID 32889036
- EPHX1 (epoxide hydrolase 1): PMID 21983886
- ERG (ETS transcription factor ERG): PMID 27776115
- ETV6 (ETS variant transcription factor 6): PMID 17255265
- FLT3 (fms related receptor tyrosine kinase 3): OMIM 613065
- FPGS (folylpolyglutamate synthase): PMID 25013492
- GATA3 (GATA binding protein 3): PMID 35115686
- GNB1 (G protein subunit beta 1): OMIM 613065
- HCK (HCK proto-oncogene, Src family tyrosine kinase): PMID 17344919
- HLF (HLF transcription factor, PAR bZIP family member): PMID 26214592
- HOXD4 (homeobox D4): PMID 15776434
- IDH1 (isocitrate dehydrogenase (NADP(+)) 1): PMID 22674224
- IKZF1 (IKAROS family zinc finger 1): PMID 19684604
- IKZF2 (IKAROS family zinc finger 2): PMID 23334668
- IKZF3 (IKAROS family zinc finger 3): PMID 23334668
- KMT2A (lysine methyltransferase 2A): PMID 24736461, 25730765
- MTHFR (methylenetetrahydrofolate reductase): PMID 16706930
- MTRR (5-methyltetrahydrofolate-homocysteine methyltransferase reductase): PMID 17136115
- NAT2 (N-acetyltransferase 2): PMID 22200898
- NBN (nibrin): OMIM 613065
- NQO1 (NAD(P)H quinone dehydrogenase 1): PMID 11774269, 17332311
- NT5C2 (5'-nucleotidase, cytosolic II): PMID 23377183
- NUP214 (nucleoporin 214): OMIM 613065
- P2RY8 (P2Y receptor family member 8): PMID 19838194
- PAG1 (phosphoprotein membrane anchor with glycosphingolipid microdomains 1): PMID 23334668
- PAX5 (paired box 5): PMID 26214592
- PRDM14 (PR/SET domain 14): PMID 19043588
- RB1 (RB transcriptional corepressor 1): PMID 23334668
- RUNX1 (RUNX family transcription factor 1): PMID 17255265
- SLC19A1 (solute carrier family 19 member 1): PMID 17255265
- TAL1 (TAL bHLH transcription factor 1, erythroid differentiation factor): OMIM 613065
- TAL2 (TAL bHLH transcription factor 2): OMIM 613065
- TCF3 (transcription factor 3): PMID 26214592
- TP53 (tumor protein p53): PMID 23334668
- VPREB1 (V-set pre-B cell surrogate light chain 1): PMID 26214592
- XRCC1 (X-ray repair cross complementing 1): PMID 21983886

Therapeutic target genes (2):
- CASP8 (caspase 8): PMID 22010212
- NSD2 (nuclear receptor binding SET domain protein 2): PMID 24076604
